Organism: Homo sapiens
Source: miEAA, GO Annotations mature

microRNAs (9):
hsa-miR-101-3p hsa-miR-1298-5p hsa-miR-146a-5p hsa-miR-206 hsa-miR-20a-5p hsa-miR-221-3p hsa-miR-222-3p hsa-miR-27b-3p hsa-miR-374a-5p

microRNA set: negative regulation of cell adhesion molecule production (GO:0060354)
